# sensory perception of light stimulus (GO:0050953)

Organism: Mus musculus
Source: miEAA, GO Annotations indirect mature

microRNAs (29):
mmu-miR-669m-3p, mmu-miR-10a-5p, mmu-miR-471-3p, mmu-miR-467c-3p, mmu-miR-488-3p, mmu-miR-467d-3p, mmu-miR-212-5p, mmu-miR-3572-3p, mmu-miR-297c-3p, mmu-miR-329-3p, mmu-miR-466d-3p, mmu-miR-362-3p, mmu-miR-467g, mmu-miR-297b-3p, mmu-miR-467e-3p, mmu-miR-466q, mmu-miR-467f, mmu-miR-466a-3p, mmu-miR-7217-5p, mmu-miR-7013-3p, mmu-miR-466n-3p, mmu-miR-467b-3p, mmu-miR-466i-3p, mmu-miR-466e-3p, mmu-miR-223-3p,
mmu-miR-466f-3p, mmu-miR-139-5p, mmu-miR-568, mmu-miR-669c-3p
